ovulation cycle
Homo sapiens, miEAA, miRPathDB GO Biological process mature

microRNAs (14):
hsa-miR-126-3p hsa-miR-22-3p hsa-miR-145-5p hsa-miR-199a-5p hsa-miR-200c-3p hsa-miR-181a-5p hsa-miR-9-5p hsa-miR-29b-3p hsa-miR-125b-5p hsa-miR-125a-5p hsa-miR-543 hsa-miR-34a-5p hsa-miR-218-5p hsa-miR-155-5p
